# GO0006390 transcription from mitochondrial promoter

Organism: Homo sapiens
Source: miEAA, miRWalk GO mature

microRNAs (22):
hsa-miR-30e-5p, hsa-miR-186-5p, hsa-miR-15a-3p, hsa-miR-30b-5p, hsa-miR-23b-3p, hsa-miR-98-5p, hsa-miR-34a-5p, hsa-miR-17-5p, hsa-miR-124-3p, hsa-miR-16-5p, hsa-miR-103a-3p, hsa-miR-423-5p, hsa-miR-26a-5p, hsa-miR-484, hsa-miR-183-5p, hsa-miR-1-3p, hsa-miR-193b-3p, hsa-miR-107, hsa-miR-26b-5p, hsa-miR-92a-3p, hsa-miR-340-3p, hsa-miR-423-3p
